Organism: Mus musculus (genes given as human orthologs)
Source: Harmonizome dataset Allen Brain Atlas Adult Mouse Brain Tissue Gene Expression Profiles
Set type: tissue
Association: gene-tissue associations by differential expression of gene across tissues
Measurement: gene expression by in situ hybridization

High expression (503):
LXN, ITPR3, SLURP1, SLC35F2, PMP22, TAPT1, GEM, TNS1, SLC26A5, PACRG, HMBOX1, ANXA2, KCNJ14, SMCO1, IARS2, MFAP3L, CASP14, AHNAK2, LRRC14, SLC5A7, IP6K3, CAST, MRGPRF, UMODL1, ACAD11,
DYNLT3, NINJ1, SPRYD4, PRSS37, CD151, DMP1, FAM135B, TMEM62, TDRP, MRPL47, EPRS1, MCAM, MARCHF5, MRE11, DFFA, BBC3, CHP1, CD55, ISOC1, ANKRD6, SRP19, SHLD1, GPATCH11, KLHL12, HSPB8,
GPR107, APOBR, MSN, PRKAR2A, DDX52, BCL2L13, HPD, MECOM, ACTB, EPHB2, GYG1, SNCG, CYP7A1, CLINT1, LIG4, ERAL1, PTX4, BCKDK, SLC18A3, GML, TAS2R60, PARP16, ANKS1A, ACADM, CAPN2,
USP20, REEP1, HSPB1, ERCC5, MRPL51, SARM1, NKIRAS1, PRPH, CIAPIN1, LGI3, FAM228B, SLC30A9, GMPR, MICU3, TIGD4, ATIC, PCYOX1L, SIGMAR1, BABAM2, SLC38A4, KLRD1, ZNF296, ACTA1, OR8D4, HOXD9,
LAYN, TNNT2, TTBK2, ERICH6B, CDK10, RGS6, SLC9A7, CS, P2RX6, PPP2R2B, SCPEP1, TMEM234, SPINK5, SYT3, RFK, ANXA4, RIMKLA, ABCC1, TRMT1L, PYGB, ACLY, PNPO, PSMD13, NPEPL1, UFC1,
LRRC27, TBC1D19, DOCK11, E2F6, CHD9, AMER1, AXIN1, DPCD, EIF3K, SGCB, CORO1C, ANKLE1, EPB41L3, SELENOO, RTN2, CSNK1G2, GLRA4, ATP9B, PRRG1, CYB5R1, RPTN, LMOD2, ASIC5, ITGB1, ACAD9,
TMTC1, NDUFB10, TLR8, KRT13, DCUN1D4, LIMS1, BCAM, PAQR7, A4GALT, CSK, UBE2V1, BICD2, ATP1B1, CHODL, ANO10, LCP1, PWWP3B, MSH2, SH2D3C, TBX20, KASH5, HTR3A, TNNI3K, GLRX3, ZNF654,
PAQR8, VDAC3, NAP1L4, MRPS33, STMN3, ADAM19, PNLIPRP1, SMU1, COPS5, BLMH, SERPINA3, CDA, LAMTOR1, SLC6A15, DECR1, FUT1, VWA5A, APMAP, UBQLN1, TRIM42, COPG2, BCL6B, WDR5B, LRSAM1, TBX15,
AEN, COL14A1, NCKIPSD, MRPL43, PRXL2B, TRAPPC8, PAIP2B, TRIM16, ATP6V1G1, PHF20, DPYSL3, SLC25A39, ARL6IP6, CFL2, POLR2B, CNIH1, NAP1L2, TTK, AQP11, SNRPB2, PPCS, FKBP2, TTI2, KLHL20, CAT,
EDA2R, LDLR, CPTP, ZC3HC1, NEK9, THEM4, GHSR, SPDL1, KARS1, SYNC, ANKRD35, SMAD1, SCAMP3, NDUFAB1, HAL, YWHAH, CPLX1, PGS1, MMP19, LSM4, SLC15A5, UTP6, C2CD2, TBC1D9B, TMEM87A,
CCDC127, EXOG, SLITRK4, HGSNAT, CTRC, CRBN, CPT1A, NUP54, FLOT2, SKP1, TRMT13, ATP5MJ, NUDT17, CNNM2, BEAN1, GLYAT, TAGLN2, SLC7A14, CAPN1, TRIM72, TMIGD1, FAIM2, PGF, UAP1, RORC,
NIPA2, COPB2, FNDC10, ODR4, LYNX1, FABP5, VPS53, SHISAL2B, DNAAF11, PFN2, PAPPA, LRP11, GJA3, CALCB, PARG, PEX16, EIF3H, PCYT1A, ACTR1A, TTLL12, TNNI2, ZNF605, OR4K1, SLC10A4, MPPE1,
TUBAL3, POLRMT, AVL9, KCTD15, FIG4, FZD8, ATP5IF1, RAB2B, PTGES3, NIPA1, URB2, EPPK1, NPLOC4, QDPR, SIAE, SLBP, DIPK1A, ABCA7, MSANTD3, SC5D, NEFL, SLC9D1, MYLK4, AGTPBP1, RARRES1,
RNF208, HTRA1, SCAPER, MAPK8IP2, PCYT1B, GPR82, STBD1, GFUS, CD302, HLA-A, SLC38A12, STK32A, EIF1B, SAP30L, FAM199X, TMEM147, ING1, CFAP221, UBLCP1, OR13G1, GALNT12, SACM1L, SYNRG, UBE2N, CCDC184,
UTF1, BSCL2, DDB2, CDK2AP1, PLD2, MMP13, CHRM2, DMAP1, CNST, HSPB6, IL7, SALL4, RET, PDGFD, NME2, SYT15, ZNF519, CCT7, CHMP3, MRPL10, UNKL, ENOX2, FANCA, ENTPD3, GSDMD,
ZBTB25, SCAMP1, TBC1D2B, MAGEA11, MRPS22, GSR, SRP54, ZFP37, INCA1, MS4A6A, HMGXB3, FASTKD3, TLN1, RAB13, EMB, LSM3, PSMB7, MPHOSPH8, ARHGAP15, TIRAP, CDC25C, TM2D1, SIT1, SLC25A25, PIGZ,
ENTPD6, RSPO2, S100A10, SKAP1, CD8B, CYCS, LYSMD1, CPEB1, SMG9, ADAMTS17, SIAH3, COMMD9, OAS1, CDC34, ANAPC2, ZZEF1, SERINC3, IRGM, LGALS1, NHERF2, TMX3, MORF4L1, EIF5B, MIEF1, SPR,
TMX2, FAM89B, MATN3, CEACAM19, NR2C2AP, GBX2, SPSB2, MAP1LC3A, SLC9A8, PFDN2, UTS2B, HCAR1, WDFY2, UPK3BL1, DOCK8, ZNF169, ARHGEF11, NRAP, EDF1, DRC3, ZNHIT1, EHHADH, YRDC, NAA10, FSIP2,
STK31, IRAK3, RAB3A, FASTKD1, PLCE1, SLC35F3, SLAIN1, RELB, JAK1, DEGS1, GSTM3, RPL12, PFKFB4, PRR9, WNT2B, SLC35B3, QTRT2, MAP1B, MPLKIP, ARHGAP35, HCN1, ZBTB48, STAT2, TAT, TPD52L3,
UHMK1, TLCD3B, NXPE3, ADAM23, IRF9, CHRNA1, KAT5, CDR2, APLP1, COQ3, RARS1, HAO1, MT-ND3, PRAF2, G6PC2, TCP11L1, KIF5A, DNAJB7, WDR7, TMEM242, BCAS3, MARCHF1, ATOX1, INTS1, ASTE1,
ITPRID1, C10orf88, NDUFB7

Low expression (507):
SLC66A2 NXPH3 SEPTIN12 PLA2G3 HIC1 SPATA4 RASD2 FRMPD2 GPR20 NFIX SAA2-SAA4 GRB7 CAMK2A PCDHGA10 UCMA KLF5 PLCG1 PNPLA1 ZC3H6 EGFR LAMC1 SNX15 CALB1 SMAD2 KIF4A
GPR132 IGFBP1 RIPOR2 CD68 PNISR SCP2D1 FAM107A EIF4EBP1 FBXO48 TNRC6B LOXL2 PLK2 SEC61A1 IFNA4 PDE5A PIP5K1A EPOR GRK3 HOXA6 MMP14 RNF114 C16orf96 WNK2 SSTR1 DKK1
TRANK1 IGFBP5 PABPC4L LRIT1 ETS2 POLR2D ARGLU1 B3GALT2 SMC4 NEMP2 RS1 TUB MYO1B CXCL14 HMGN1 VAX1 TTYH1 KRT15 ACTRT3 ELK3 SLC22A6 SVBP TRPV4 GRIK3 INTS14
CD300LB TSPAN14 GAL3ST3 FAM180A BHLHE40 KLF4 UNK CYSRT1 FOXJ2 SPNS3 BAHCC1 CD37 PCDHGA7 SERGEF CA12 FAM20A FOS USP2 RPP25L BCL2A1 DPY19L3 PRKCE PPP1R16A SLC25A38 SEMA4C
CCND2 CDKN2A TMEM91 KRT24 MPPED2 SOX2 CYP46A1 SLC13A5 OPCML ARHGAP29 RINT1 XRCC4 EEF2KMT ADAM29 DDX5 CIMIP5 SOX14 ANKS4B HK3 CPXM2 PRRG3 H2BW2 NAA35 EFNA2 PPIC
QRFPR SSPN ACSS1 CNFN HOXA3 NUP107 OR8I2 PRSS45P AKR1C4 C1QC THBS4 CYP7B1 APH1B SMC3 VEGFA SAFB DSC3 IFITM3 KCNF1 CYYR1 SLC35D4 FBXO4 PLK5 TMEM178A PDXP
CCNYL1 PCDHGA8 SDR16C5 ARG2 CSTF3 LGR6 FKBP10 LPCAT3 ZNF43 IL17RA MANSC1 PHC1 SLC11A1 CYP2C8 COBLL1 RLN1 SPHKAP BARHL2 VSIR SPAG8 GSC2 SPHK2 UGT2B7 ACAD10 MOV10
ZNF565 FAP SUMO2 ZFYVE21 SLC17A9 FCSK OR11L1 TWIST2 SBF2 FLI1 CDK19 AS3MT DENND2B KLK12 DDR2 OPN3 IGFBP4 RSBN1 SUCLG2 PPP2R2C OXGR1 POP4 ZFP36L1 OR1Q1 WIPF2
FHIP1B COL1A1 PLCXD3 LPL HTR5A TMEM164 NRXN1 NDST1 GPR26 OTUD6A NNAT HIVEP2 SRSF2 PRRC1 NRROS SLC37A1 TIAM2 SPINT1 MAP7D3 KCNK10 C16orf90 CTNNA2 NCF2 CDK2 LURAP1
ID3 RORB CD300LD ARL4A RXRG SLC6A17 RIMS3 GDPD2 ZNF658 CCT6B ARX VPS13B MGAT5B PRR15L SOX4 MEIS3 ZNF292 MAP3K21 NEK8 UQCC4 SLC14A2 PCDHGA5 HACL2 DSCAML1 GRIK1
SYNPR CDK5R1 PLEKHG6 EBF1 ANO1 GLG1 HPDL IYD MSR1 BICDL2 SPTBN1 TNFAIP2 ABRAXAS1 LONRF3 PTPN2 OR56A3 SLC16A11 PTHLH ARHGEF39 CCAR1 SLC6A1 TPD52 RAB28 TRAM1L1 LZIC
RFX4 QPCTL KIF24 CCNT1 SFXN3 CSF2RA CDKL5 RXFP3 POLR2K NCOR1 SLC22A25 LCA5 KYNU SNAI2 PLA2G2F MTARC2 FADS2 BTG2 PSD2 TPRKB PPP3CB ESAM ANKRA2 TKTL1 POLR3H
RNASE13 PPP1R10 CYBA OTUB2 COCH PISD LRWD1 EPS8L2 EDNRA ZNF280B FBXL14 HES5 ATF5 GLCE C3AR1 ALX3 KDM3A LOC102288414 KANK3 PRSS57 PCDH18 PHC3 BMP2K RAB33A AMMECR1L
MMP25 ZER1 RAPGEFL1 CHD1 TBCK SLC16A13 BMP2 GPR146 C7 DTX3 FBXL3 CCN1 CDH11 LGALSL SLC46A3 ARNT PDX1 NCKAP5 PTK2 ITM2C TGS1 CNOT3 VOPP1 ANPEP IFT38
MARVELD1 ST8SIA2 NECAP2 CISH SAP18 TCEANC DSG1 PNLIPRP2 CCNG1 JPH2 LUC7L3 SCN3A GKN1 NFKBIL1 MOXD1 DCLRE1A EGR1 TRAM1 ZP1 MPP3 HOXC9 CATSPERD BCLAF1 SLC1A3 RTN4R
P2RX7 GATC PIGN LCN10 PDIA5 EFNB1 TCF4 SMARCD1 FER1L5 TMEM119 NEURL3 LRRC38 CCL24 NPFF ALDOB ZNF551 SLC6A20 STUM CAPN6 SYNE2 WIPI2 PRX ZNF865 CATSPERG KCNJ9
TMEM95 ZNF664 PITX2 ADGRG6 ZIC1 CLEC11A PRDM1 RB1 AQP2 PCP4 TAF6 TSPAN15 SELPLG CYP21A2 MPP2 GLDC SLC17A4 HOXA9 SAXO2 NKTR KLHL3 LSR UGT1A4 ST14 ZPBP
NPY CD200R1L AFAP1L1 GCM2 PUM2 SERPINB12 PRKD1 DNTT LSM6 NMU SOX8 CD300A RTL6 EMC2 C1orf185 CRTC3 WWC1 WLS DNMT3L SYBU WDR33 ATF7 ERO1B CPSF7 FGF8
ACOT2 BDH2 AUTS2 DOCK2 VCAM1 DCAF12L2 IL13RA2 SLMAP LAG3 CDH15 SLCO2A1 SEPHS2 CHP2 HNRNPC CGA APOLD1 CEBPA PCDHA1 ESM1 FZD7 GPR153 SPG21 CELF2 PROS1 WNT2
HIF3A COL18A1 SPAG5 SEC63 MBD4 NHEJ1 IGSF8 NYX RMDN1 KLK10 MYOCD MARCKSL1 TEX13A KRABD3 GRIA2 SHISA7 HLF MAN2C1 ENOPH1 RBFOX1 KRT79 ACVR2A FXYD5 PCDHGA12 NCKAP1L
TERF2IP ITGB8 SIX5 PIGL PDCD1LG2 PRKG1 ZDHHC23

Gene set: intermediate stratum of r6Lim
